# leukodystrophy

Organism: Homo sapiens
Source: GenCC gene-disease validity submissions

Genes (8):
- LSM7 (LSM7 homolog, U6 small nuclear RNA and mRNA degradation associated): moderate (autosomal recessive, PanelApp Australia)
- LAMB1 (laminin subunit beta 1): strong (autosomal dominant, PanelApp Australia) PMID:23472759 PMID:25925986
- ACER3 (alkaline ceramidase 3): strong (autosomal recessive, PanelApp Australia) PMID:26792856 PMID:32816236
- NOTCH1 (notch receptor 1): moderate (autosomal dominant, Ambry Genetics)
- TOMM70 (translocase of outer mitochondrial membrane 70): moderate (autosomal dominant, PanelApp Australia) PMID:31907385 PMID:32356556
- TMEM163 (transmembrane protein 163): strong (autosomal dominant, PanelApp Australia) PMID:35953447
- PLD3 (phospholipase D family member 3): moderate (autosomal recessive, PanelApp Australia) PMID:34267643
- ALDH1L2 (aldehyde dehydrogenase 1 family member L2): limited (autosomal recessive, PanelApp Australia) PMID:31341639 PMID:33168096

Shown not to apply (1):
- VPS18 (VPS18 core subunit of CORVET and HOPS complexes): no known disease relationship (unknown, Illumina) PMID:22699122 PMID:22854957

Identifier: MONDO:0019046
